Factor: MBD4 (methyl-CpG binding domain 4, DNA glycosylase) (part 11 of 11)
Species: Homo sapiens
Database: GTRD 20.06
Method: at least one ChIP-seq meta-cluster of the factor in the promoter, -1000 to +100 bp from the transcription start site

Bound genes, continued:
MIR653 AC135048.2 RNY4P34 AP003071.3 ENSG00000280041 IQCF5-AS1 RNU6-1012P Z98742.1 LDHB TP53TG1 LINC01250 OLFM1 AC093722.1 RNU6-317P IL1RN TMEM145 ACRV1 LOC101927661 GRIN2A AL603756.1 TRAV8-2 NID2 ENSG00000248639 FXYD6-AS1 ENSG00000228941
ROBO2 ENSG00000270748 LOC124900313 AL137060.3 AC093677.2 ENSG00000236773 QARS1 AL021878.2 RPS12P20 ENSG00000258636 TTC14 CHMP7 ENSG00000275011 MTNAP1 KANSL1L MNMIP1 ENSG00000235679 MAK16 EHBP1L1 ENSG00000261606 ENSG00000267858 LOC112268198 LINC01511 FGFR4 AP003117.2
ENSG00000250654 ANKRD36C ENSA CCL26 ENSG00000240875 PLEKHG4B ENSG00000213232 LRCH4 XRCC4 HBB RNU7-24P FAM47E ARHGAP17 AWAT2 ZBTB47 ITPA RNU6-975P ENSG00000263189 DCC CNR1 NR0B1 AL445237.1 AC024592.1 MCPH1 LOC105377155
ENSG00000234352 RNU6-139P AC093278.2 RNA5SP278 CXCR2 SLC25A21 TMEM177 MACF1 ERCC4 BTG4 LINC00517 LOC124901856 ENSG00000251802 ZNF436 ZNF7 ENSG00000225167 ANKRD13B AC018645.3 TOX2 RN7SL510P EXPH5 ENSG00000225155 ENSG00000259905 FGF13 MTND5P10
ENSG00000267059 SPAG1 KDM6A F2RL2 ENSG00000231466 SKOR2 RTP3 AP002770.1 PRKN ADPRHL1 ENSG00000277081 MIR191 ENSG00000213148 MIR518D DLX6 THAP12 SAFB RHBG PDCD2L SLC25A38 LRFN5 RPL7AP48 CR2 TRBJ2-4 EGR3
PNPLA7 FXYD5 RASGRF2 DEFB108B PRKAG1 IPPK LOC124900372 CELF2 BATF ALKBH5 NADK KRTAP5-11 INTS4 PTH1R IPO4 MED13L ENSG00000177197 ENSG00000246263 ENSG00000249664 KCNAB1 AC009229.1 SEPHS1 FUCA1 MT-RNR2 ENSG00000246889
ENSG00000254010 DSEL-AS1 RPL21P3 ZNF417 UGT2B26P PAGR1 C14orf180 APPBP2 CERT1 ENSG00000266673 KIT COL4A5 HEATR5A-DT TAB2 ZDHHC23 LOC100420347 SOD2 RPL30P12 ALDOC TNNC2 LOC101929305 TOP1MT NPL AL592402.1 MALL
ENSG00000279930 USP46 ENSG00000217776 EN1 PDIK1L ENSG00000128438 AL357936.1 LACTB LRAT FBXO33 DLGAP1-AS5 ENSG00000261057 TAS2R12P IFNGR1 RNA5SP87 RPUSD2 PMCHL2 SLC26A6 PTGES3L AC079610.1 AL354950.1 THSD4 MNS1 PHPT1 RN7SL692P
ENSG00000240914 BRME1 AC068295.1 UBE2S ENSG00000232493 ENSG00000184414 LIAS DDX3P2 HMMR LRP12 ENSG00000229172 SNORD114-22 MACROD1 ENSG00000176998 AL356133.2 MSI1 LINC02230 TSHZ3 DOT1L ENSG00000275971 STAM-DT SMIM36 ST7-AS2 IRF2BP2 ENSG00000258592
PDE1C MATK PHF11 PHF13 KPNB1-DT CLN8 INSM2 ENSG00000250914 ENSG00000249262 ENSG00000225864 RN7SKP52 ENSG00000187172 ENSG00000229367 ENSG00000260420 AC005394.1 PPM1E AC113331.1 AC008894.1 HSP90AB3P CCDC15 IQCJ ENSG00000280321 ENSG00000259088 ENSG00000235386 PHF19
AC010401.2 NOS1 MYD88 ENSG00000261915 SLC12A4 TMEM138 AC010983.1 ENSG00000224060 IRF5 AL022328.1 FGF1 RPL7P7 VPS54 NELFCD SLC60A1 EPHA3 MIR3189 PTGES3 PFKP ANKRD44 TSHB MIR6816 CDHR3 PQBP1 HEYL
ZNF511-PRAP1 LOC105370792 B4GALT1 ENSG00000239280 ENSG00000249742 ZNF385D-AS1 ENSG00000273167 ENSG00000240458 LOC105371508 AC087521.1 EMSY FPR3 SORBS1 AC008080.2 LOC124904631 ENSG00000283023 CCDC74A ENSG00000253348 ENSG00000216439 MIR548AH KRT86 MRPL13 EEA1 NABP1 TMEM42
CRYZL2P MAP3K7CL AC239800.2 ENSG00000249590 OR10AB1P ENSG00000266913 ENSG00000235734 TMEM132B GCLC ACTN3 ENSG00000257060 TJP3 AC053503.5 DDA1 AC083862.2 ZNF28 EFHB MRPS10P1 HMGN2P22 FBXO5 ZNF26 AL121820.2 AC016717.1 MORF4L2 LRRC40
ZNF215 AC084125.1 ENSG00000259642 LYRM7 ENSG00000264345 OR7E24 VIRMA-DT RPL34P10 ENSG00000259003 AC005618.3 STK16 SYAP1 FAM124A TRIM39 SNORD97 NRDE2 PLEKHH1 ENSG00000278026 MAGEB18 TMEM123 ENSG00000233275 ARL2-SNX15 ENSG00000249345 BRF1 ENSG00000255035
ENSG00000234983 ENSG00000233830 NBPF25P RXFP4 PCSK4 PSMC2 SNORD3J ZNF280A OTUB1 FAM219B ZFC3H1 SDR16C6P C10orf88B AC010320.3 GRIPAP1 ENSG00000280904 GAL3ST4 NT5DC2 MTCO3P12 CALR AC008154.2 ELL3 GCSAM WARS2 CDKN3
WDR93 PIK3IP1 MRGPRX2 GRXCR1 RNU6-99P RNU6-914P NGEF CORIN ENSG00000274356 RTN2 ENSG00000263312 HHAT LINC02749 RNU6-1183P HELQ GTF2IP4 POFUT4 AC091231.1 ZNF296 LILRB4 MIR1289-1 USP17L24 AL133499.1 ENSG00000224415 LRRC8D
DESI1 BTN3A1 AC112512.1 FASLG RNU7-113P GATC TRAIP TBX10 COL28A1 ENSG00000215483 TUSC2 SPTBN5 ENSG00000259675 SI FLJ42393 ACVR1 C5orf47 COMMD9 ENSG00000263585 RUFY1-AS1 ASXL1 NDUFAF5 AC138393.3 LAMA5-AS1 CDH4
FAP CCDC178 VMAC AL122035.2 LINC00906 PPME1 AKAP5 SOCS2-AS1 MIR4429 AL512604.3 PTPN7 DDX60 ANK1 RNF126 IGSF11 ENSG00000258477 BSDC1 EID1 UFD1 ZNF554 ENSG00000240050 DNAJC6 ACAD9 H2BC15 ENSG00000257643
RPS17P16 RNU1-42P ADAMTS5 AC004803.1 NDUFV2-AS1 LOC124904535 FGFR3 EIF2AK1 AP000462.1 FBXO21 ENSG00000249780 AC089999.2 NDRG3 R3HDM2 PRADC1 ARMH4 SLC16A7 RN7SL18P ADIPOQ ENSG00000248861 TRPM8 SLC45A1 STK40 SCGB1D4 LINGO2
CST9L KLC4 AL354892.1 BAG4 KRTAP3-3 PPEF1-AS1 ENSG00000255507 CIBAR2 MIR3123 PRDM5 ENSG00000215388 AC078802.1 ENSG00000258948 ENSG00000201931 ENSG00000237797 BTBD19 TBXA2R SAR1A AC016229.1 DGCR6L SCMH1-DT VPS4B CCL27 MIR6892 EGFR
MYLKP1 TLR9 RNU6-451P OSR1 FHIP2A ANKLE1 ENSG00000254692 AEBP2 PLEKHA4 AOX1 ENSG00000275997 HERPUD2-AS1 AL033504.1 METTL21AP1 SLC52A3 ADH4 CDH17 LRRC3-DT TTYH3 PFDN6 CCDC157 AC009163.4 ENSG00000233073 AIMP2 ENSG00000280711
LCN8 RNU6-506P AC004023.1 VAV3 PBLD ENSG00000278072 NELFE ENSG00000179362 GSKIP ENSG00000231137 CLPX TRPC4AP ENSG00000279354 LPCAT4 SEC24D TMPRSS11BNL ZNF460-AS1 RNF111 PLEKHA8 CEBPA CCDC38 ENSG00000205971 GATAD2B ENSG00000279663 MIR3910-1
ENSG00000239607 ENSG00000237848 MRPS36P5 RN7SKP197 MIPEP STSP1 SUSD3 KRTAP10-4 LOC124904669 ENSG00000213228 ENSG00000253688 ENSG00000214560 RNA5SP129 MT-ND1 ALDH1A2 TMIE AL035071.2 SH3RF3 OR13K1P RNASEL HPDL RPS26P30 STXBP4 SCAF8 RPS2P33
STAT3 UBAP2 ENSG00000267751 SMLR1 AL031275.1 ENSG00000275515 SFTPA2 RPS3AP55 MT-TH ZNF316 DHRS13 ENSG00000213073 LDLR TMPRSS3 LOC100128993 EPS15L1 MIR141 LINC02790 AC137894.1 AC087477.5 H3C13 SLC5A4-AS1 LRRC14 LRATD2 RNU6-767P
D2HGDH PRKCZ MAPK9-DT AGPAT4 ENSG00000226285 SEC61B ZNF385C ENSG00000186743 ENSG00000230022 E2F5 VSTM2L TMEM51-AS1 ZNF639 NADSYN1 RFFL AL360268.1 CNOT9 RASGEF1A DARS1 HUNK LINC01143 ENSG00000224352 ZNF418 NLGN4X PHTF1
OSBPL6 ENSG00000259196 ENSG00000280262 MTR OR5BN1P ENSG00000180867 LINC01567 ADSL LOC100421651 ZNF322 MYT1 ENSG00000279429 AC008592.2 PGBD4P4 ENSG00000234107 CACHD1 ENSG00000276214 ENSG00000272853 MIR4715 ENSG00000248122 ENSG00000256206 HSF4 E2F3 PKNOX2-DT TENT4B
ENSG00000239801 ENSG00000282852 METTL27 LY96 CTNS R3HDM2-DT MTF1 LOC124903667 RAP2C-AS1 AL512303.1 GPR20 ZNF225 HSPBAP1 ENSG00000279768 ACADS GLOD4 DDX39A AC091044.1 PAPOLA AC100871.2 DNAAF3 CDS2 ENSG00000259066 KBTBD11 RNU4-26P
LINC00492 RNF4 FAM30A S100A1 HYDIN JDP2 FAM169A EHD1 AL590644.1 OR9I3P CDC37L1-DT AC017076.1 AL365184.1 ENSG00000250613 CX3CL1 TSPAN16 ANXA10 NEURL1 FAM114A2 ENSG00000237722 AL135923.1 DPM1 ZNF774 AC022441.1 CSK
HBEGF BRSK1 GPC4 ELP4 ENSG00000131982 CMPK1 AMH TRDV2 ENSG00000263293 ELFN1-AS1 CNNM3 HTR3B IGHVIII-2-1 CPSF3 ARHGAP28 MAPRE3 LOC347097 OTULIN SMCR2 AC008406.1 CPSF1 TRAJ60 LOC107985532 AL513321.2 CSPP1
ETV7 LTAP1 HSPA8P3 BX323046.1 VEGFC MIXL1 RPS8P6 LINC00303 PSME4 IL5 KRT19P3 MRRF TCP10L TRIM14 PLS1 UCN2 CROCCP3 USB1 MIX23 IGLV2-23 TREM1 TMEM169 DPM2 MACC1-OT1 ENSG00000277602
CNGA4 AL691403.2 ENSG00000233018 CUL4A MUC12 RDH14 AC092336.1 TRMT112 SIGLEC1 CLCN2 NDFIP2 AP001458.1 ECM2 SNX29 LOC105372253 PRB2 OPTN HAP1 AP3M2 MTCH2 CEBPA-DT LENG1 LINC01479 AC111182.1 AP006621.4
ITFG2-AS1 ZBTB5 RAP1GAP2-AS1 CDKAL1 ENSG00000227247 FEZF1 CSAG4 RNU6-1106P TARDBP MZT1 LINC02480 PNPLA3 LINC02733 PRKAR2A-AS1 SLC51B SLC22A7 RRP12 ROBO4 LINC01435 TMEM158 ANKRD53 MAGI1-AS1 RNU6-247P ENSG00000242337 ENSG00000217801
AL138812.1 ENSG00000204060 IFNL4P1 ENSG00000279143 ENSG00000267654 NEFM PHF10 AC018697.1 ENSG00000181222 RN7SL404P AC113361.1 AC092941.2 POU4F1 ENSG00000271793 PLK1 ENSG00000249740 LRRC37A14P ESRP1 CHEK2P2 PODXL2 AC006213.2 ENSG00000213400 CNIH2 JRKL AC096736.1
MAGOH AP001020.3 ABCC3 AL359706.1 ENSG00000278893 CCDC183-AS1 GTF2IP15 RBMS2 ENSG00000244088 ZNF407 AC012150.1 MRLN ENSG00000278822 CAMTA1 DTL OIP5-AS1 PPID AL139022.2 ENSG00000236244 ENSG00000251317 LRRC52 RNU1-136P OR51F4P ENSG00000258168 DPYS
RPS16 TGFBR1 AL589765.1 PTPRT BMS1P4-AGAP5 APOA2 VPS37D CFAP58 SFRP5 MON2-AS1 PABPC4-AS1 RNA5SP152 LINC01095 SEPTIN7P13 AC123905.1 Z95624.1 ENSG00000254178 FCMR AC243965.2 RN7SL847P AP5S1 KRT41P RNU6-266P MIR1267 TRBV6-7
ENSG00000225746 ENSG00000253445 ENSG00000279779 LINC01455 PHLDB1 BORA RAP2C ENSG00000224263 DHX33 NFYA CTSE KIDINS220 ENSG00000271100 AC145141.2 MIR4428 CENPL NABP2 SNCG ADCY6 H2BC4 ENSG00000279628 AP1B1 SSU72-AS1 BAZ2A STARD13
TLR4 KRT9 CCDC50 LOC105374235 ENSG00000219881 ENSG00000253695 AC026583.1 ENSG00000254583 ATP9B FAM220A AHI1 FLVCR1 AC091987.1 GOLM1 EIF4E2 CACNB2 CCDC163 RN7SL497P ENSG00000230952 RNU6-22P ZNF484 HECA SMCO1 LOC100506474 RNU2-42P
FANCD2 SLC66A2P2 FRG2GP ENSG00000240216 AL117339.4 FOXD3 LHX9 AP006545.1 RN7SL616P TRAPPC12 ENSG00000261002 ANKRD42-DT FNDC3A MIR4502 TMEM38B ENSG00000239256 ENSG00000248585 ZNF317P1 ENSG00000263627 ST6GALNAC5 TXNDC9 SNAP25-AS1 MIR4311 WDR64 NACAP5
ENSG00000280221 FBXL14 ENSG00000224093 ENSG00000283057 AUP1 MYNN DCDC2C RNU2-16P AC008662.1 SYT1 ENSG00000224322 ENSG00000274197 NFIB CEROX1 YDJC AL359710.1 ELP4-AS1 ENSG00000279859 AC027801.1 GPR101 H3C9P PARP6 MAP2K4 ENSG00000255210 LINC00578
NCBP2-AS1 CTDP1-DT ZNF865 PPP1R35-AS1 ENSG00000255338 ACKR2 AC023310.4 STAU2-AS1 AC072062.1 ENSG00000259353 CMBL C18orf15 LOC107985453 ENSG00000240667 C1orf54 SPAG5 PKIA RAMP2-AS1 FRAT2 ROMO1 DYNLT2 ENSG00000228979 ENSG00000232807 SPATA4 KRT18P44
C1orf198 ENSG00000261761 SELENOV LDB1 GIT1 NAA80 AC131159.2 TUBB8P4 ECH1 AP000755.2 AC006449.1 RAB3GAP1 LOC124904795 RNU6-367P CFAP91 MIR181A1 RNF38 TACR2 RNF24 OR10G2 POC1A ARAP2 P2RY8 ENSG00000228737 RPL21P45
AL049775.3 AP005329.2 RPLP2 ENSG00000223617 ARRB2 DHX37 MLLT1 TNFRSF8 FAM131C IGHV4-28 SP3 CDK1 AC026401.2 RPS12P28 ENSG00000212555 ADAM21 RNU6-1200P GVQW3 RSPH1-DT RPL35AP18 ROGDI AC040904.1 AC104129.1 KRTAP5-5 ENSG00000234688
AC073486.1 ZNF542P ARLNC1 DDX39B PADI1 MGC27382 RPL7P16 RPS4XP19 AC104435.2 CARD19 ANKHD1 ENSG00000257405 ENSG00000252211 AL392023.1 FAM149B1 ZNF74 RPS20P28 WDR73 GOLIM4 ENSG00000226057 ENSG00000259367 ELP5 P4HB TRMT61A ZNF112
SNORD24 RPL21P42 B9D2 AL138731.1 AC099509.2 ENSG00000268711 ENSG00000269966 PRKAB1-AS1 GPX5 BBS12 OR52E5 TMEM95 SLFN13 ENSG00000251311 ENSG00000267360 HMHB1 ENSG00000259084 POLR3H AC100791.1 LINC01235 ENSG00000254163 APLP1 ENSG00000250403 MTND4P23 ENSG00000250656
AC090115.1 MATCAP1 TROAP AC117500.3 ENSG00000219159 TRABD2B LRRC37A5P TRGJP2 ENSG00000257777 AFF4 ENSG00000280852 TC2N PTGR3 AL031587.2 MIR5689 NSMCE1-DT AP001434.1 RTF1 ENSG00000230789 ZFP36L1 ENSG00000273015 LINC01169 ITPRIP TTC3 NDUFAF2
LINC01981 MIR4736 MEIOSIN ENSG00000235695 ENSG00000273433 RPL7AP11 ENSG00000274396 PGP LENG9 KRT15 RPS15AP30 FAAH MRPS26 SERPING1 ECI2 MBNL1 COASY AQP5-AS1 WDSUB1 ENSG00000269939 ENSG00000269741 GPR137 ENSG00000196085 ACOX1 POLR2M
RNU6-604P ENSG00000279799 AP4B1 MIR4500HG RAB3IP GALNT7 RPL7AP40 RN7SL261P C19orf48P RNU6-277P TTC27 ZNF705A RNU6-565P ENSG00000271215 RN7SKP258 FAM184B LINC01695 MFAP1 NCK2 NDUFA2 EVC AC073987.1 ENSG00000255517 AC026355.3 LOC105376219
EPB41L1 TIGD6 GPC3 AC013565.3 TVP23A GPR89P FAM76A TCEAL4 DMRT2 ENSG00000228909 OR7E18P AC233701.1 LOC124900184 GPT ENSG00000264057 ZCCHC24 MIR3910-2 CA1 DCAF15 ENSG00000279862 RNU6-1087P ENSG00000249876 STC1 ENSG00000256028 AL132712.1
NGDN PLA2G4F RNF20 FASTKD3 UNC119B CDH1 BEST3 SYT4 RNF11 AL158211.1 AC020978.5 ERFE ENSG00000251775 LINC00921 AC024475.1 AL158801.3 CACNA1B ENSG00000225264 MRPL3 SSMEM1 ENSG00000255239 AL450992.1 ZC2HC1C ANKUB1 AC090286.1
UBB PHKG2 IFI30 PNKD AF064858.3 AL135786.2 NARS2 PIK3CD-AS1 TOM1 ITGA11 LOC100418961 MAD2L1 SSR4 CCDC68 ENSG00000240520 INPP4B ANKRD11-DT GSTA4 COX6B1 MRPS17 RN7SL666P AC002558.3 PITPNC1 KRT8P5 PODXL
RYR1 ENSG00000213561 PPP2R5D TBC1D16 ERC1 ZNF723 ZDBF2 CSRP3 AC040174.2 ID2-AS1 FBLN2 AMDHD1 ACTG1 AC080011.1 DDIT3 VAMP1 MTND2P6 MYLK3 ENSG00000261459 KDF1 AC126696.1 ZDHHC17 ENSG00000283299 ENSG00000226636 DACT3
CDADC1 ZNF605 JMJD1C-AS1 POLR1E R3HDML-AS1 HDAC11-AS1 RN7SL301P MIR378A PDHB ENSG00000279121 ENSG00000225969 PRDM12 FAM86B3P CHCHD5 RCOR2 ENSG00000213028 CYP2S1 LINC03051 LINC01829 TMEM176B ENSG00000279886 VPREB1 AC095032.2 LOC100420872 MVD
ENSG00000241947 C2CD4A CRYBG3 HIF3A SP140 AL513122.2 RACK1P2 SQSTM1 SLIT1 AL390860.1 KCNMA1-AS1 PAQR4 ZMAT2 RNU1-39P GPR39 LOC101927879 LINC00904 AC108058.1 MIR4434 POFUT3 LINC00707 LOC124904769 METTL21A TAF2 ACO1
RNU6-87P ZNF521 ENSG00000232104 TCTN1 AF129075.2 NRCAM BKGD ENSG00000260475 RBAKDN ENSG00000271849 ENSG00000279271 TEDC2 NEURL1-AS1 PRSS12 LINC02236 ENSG00000272170 ENSG00000237301 ENSG00000230201 TCF7L2 AL160004.1 PRR18 LRCH3 DLGAP2 FAM20B SNCAIP-AS2
PSG6 AC022447.5 RRN3P1 LOC124901075 KRABD1-AS1 HMGA2-AS1 AC007639.1 AMTN KRTAP4-7 ENSG00000243583 ENSG00000223866 SARS2 RPS13 AK4 OGDH DYNLL1P6 AFM ENSG00000229815 MIR8074 LOC124900399 POLR1F CD1B ENSG00000242111 AC019103.1 ATG9A
ENSG00000258316 AC108462.1 ENSG00000258739 GOLGA4 RPL36 LOC400622 PARP4 UBA2 KDM4A OOEPP2 MYL6B IFNA13 RN7SKP216 ENSG00000244461 CDH18 ELF1 NQO2-AS1 AL136531.1 PEX3 BTBD3 RN7SL108P SPINK2 ZMYND12 PATL1 CEP126
TMEM30CP RNU4ATAC IQCB1 IGHV1-24 EGR1 SUMO1 FOXD3-AS1 ENSG00000250162 MXD1 TRIM21 SLC45A3 RXRG ENSG00000277828 RNY1P13 DNAJA4-DT ADAMTS13 SPATA16 NACA4P RPL21P18 RNF183 SOX30 THOC7 LOC105369308 ENSG00000279372 MAF
TMEM190 STAG3L3 SPOCD1 ENSG00000212789 MIR4259 ENSG00000254762 TERF1 H2AC11 TMEM60 ENSG00000229598 ENSG00000214439 ENSG00000258887 ALOX5 RPL23AP7 ENSG00000278687 ZNF121 CHRM3 TRBV13 TANGO2 TAS2R40 SYDE2 GLMN PNN TXLNA MASCRNA
HDHD5 NCOR1 AC051649.1 NMNAT1 PRDM14 TRIM45 GABRB1 AP000936.1 ENSG00000233797 SAMSN1 SNRPCP14 RNU6-822P NT5DC1P1 AP001172.1 KIAA1328 BFSP2-AS1 CALML4 AHI1-DT ENSG00000106540 XCR1 MIR125B1 ENSG00000228262 PTGR1 EAF2 ENSG00000270861
RPL10 LINC01583 PKHD1 CFAP251 RAB15 MSH2 GBA2 ENSG00000226435 BCL2L12 TMX2-CTNND1 FILIP1L AC099786.1 UNC5C HMGB3P26 DEFB124 AC010132.4 AC092720.1 RPS20P23 AC103952.1 TRBV17 PHGR1 TMTC2 AC074050.3 DEFB123 ENSG00000228702
ENSG00000253180 MCM3AP SERPINA6 TEX26-AS2 PTRH1 RPL9 WIPI1 MIR3613 RPL23AP65 LOC101927513 ENSG00000275613 KCTD21 UQCRB-AS1 AP5M1 ENSG00000260350 PABIR2 ENSG00000218617 MIR544B MSH4 TUT1 RPS6P15 ENSG00000280159 ENSG00000275958 GALT C10orf62
LINC03078 LOC100420966 ZPBP2 TH2LCRR ENSG00000279798 AC010542.4 RNU7-165P DGLUCY AL022067.1 BRD2 ENSG00000255050 TEX26 LOC101927687 JPT2 ENSG00000257878 CHMP5 LSP1 FOSL2-AS1 CCZ1B RAB24 LOC107986178 TREX1 ISX-AS1 ENSG00000261299 PARL
AC025752.1 LOC102467226 TRIR DENR RN7SL731P AC009133.3 MIR567 PDAP1 BANF1 LOC124902769 ENSG00000267827 AC241644.1 GTF2IP12 GPR176-DT ENSG00000280252 SCN9A ENSG00000224080 MAP3K13 AL050403.2 RUNX3 KCNN4 MIR1282 MAP6D1 CIMIP7 RNU6-527P
RNU6-989P DDIT4 ENSG00000250140 ENSG00000249540 ENSG00000280850 LINC02201 ENSG00000258666 AP004609.1 POM121 RNA5SP491 ENSG00000238063 ZC3H3 CLTA ENSG00000270775 VSTM2A RNU6-38P ENSG00000230121 SLC39A10 RNU6-1144P AHNAK2 SAR1B HFM1 TPRG1 QRFP NR3C1
ENSG00000263620 ENSG00000247735 LINC01816 AC069437.1 NANP ZMYM3 MED28 ANKRD9 ENSG00000271581 SMAD2 ARHGEF3-AS1 ATP8A2 CCNC ENSG00000223734 C1orf56 KRTAP7-1 TMEM92-AS1 ENSG00000249747 RRAGA ENSG00000234026 PIH1D2 ENSG00000263934 PRDM11 AC010973.2 ENSG00000267760
PWP2 LOC100420385 CD81 SKAP1-AS2 ECEL1P2 ENSG00000182109 ASCC3 DNMT3B ENSG00000220291 LUC7L2 EDNRA AL359397.2 AL022323.5 EXOC3L1 SPSB1 TRGV1 LINC01867 RNA5SP62 TGFB1I1 GRIA2 TATDN3 GYPC EIF3E ENSG00000280360 TUT7
NUMA1 RN7SL51P RNF214 ENSG00000275674 PSMG4 WBP1LP1 ENSG00000272834 CRIPTO RPS6P11 POMK LINC00336 OR1X5P COL6A1 NTAN1P1 ENSG00000257426 TMEM14B AC104758.2 STYK1 MIR3155A AC110716.1 ZNF93 ENSG00000279446 RNA5SP282 KRT18P53 PEX12
P2RX3 BBS5 ARNT AC073517.1 C6orf136 ZFP69B NDUFC2 ZNF407-AS1 GON4L TSNAXIP1 ENSG00000258487 ENSG00000236500 DUSP15 RNA5SP486 LZTS3 ENSG00000254106 CAMK1G IKBIP ENSG00000228043 PLEK2 AC009498.1 AC092111.2 AC004817.3 ENSG00000228624 GFM2
NCAN ERCC8 ENSG00000259080 AC109809.1 AL590490.1 LINC01115 PGAP3 AC008759.3 ASCL4 ENSG00000186301 HMGN1P6 ENSG00000256164 ENSG00000280333 ENSG00000245552 MIR4710 ZNF341-AS1 LOC124904039 SNX8 MIR548AA1 ENSG00000238279 LOC124900476 ENSG00000241101 RGS16 PRKAR2A ENSG00000255144
ENSG00000225407 CLOCK AC096677.2 PSME3 DUSP14 DARS1-AS1 SLC30A3 ARSB MRPL17 TRPV5 MIR4327 PAXBP1-AS1 AC018529.1 VWA3B ENSG00000272381 ENSG00000279604 LINC01221 PDXDC1 KCNG3 KMO H3P33 PTPRN2 LINC01414 PPIE HSPE1-MOB4
ENSG00000265907 AL139327.2 ENSG00000279212 CENPS NUTM2B-AS1 ENSG00000227141 ZNF839 CD40 AC242988.1 TTLL4 DNAJB5-DT AC006504.7 VGLL2 PTS C15orf62 ZBTB32 AC007100.1 NACAP8 UICLM DAND5 ENSG00000269028 A4GALT PRICKLE2-DT MADCAM1 ENSG00000269151
ANO7 H2AL3 ENSG00000244144 CCDC33 MIR6871 GRK5-AS1 LAMC1 LOC101929536 TFAM ABCB5 ABL1 EDEM3 ENSG00000172014 SLC9C2 LINC01923 AK3 AC022079.2 LINC00996 AC073641.1 ENSG00000251682 L3MBTL2 CHRNA1 PIK3C2B KRT2 IGLV5-48
LPP AC007327.2 SLC27A5 CNOT1 OR4K5 RRAGC SPACDR JAKMIP1-DT PLCG1 AC139768.1 UGT8 HERC3 ENSG00000225292 ANKRD31 AL445288.1 AC008914.1 TRAV13-2 PPP1R9A ENSG00000251584 FGL2 CD46 AL352984.1 MBTPS1 ENSG00000272384 BBS1
ANXA11 SMARCA5 SOCS1 NDUFS1 AZGP1P2 SPATA22 ZNF708 LINC01963 TLR6 SH3BGRL2 AC084871.1 SPATA17 RNY3 SMARCAD1 KRT8P28 EEF1B2P8 ENSG00000254979 PHACTR2 TAF5 DOCK2 AL158196.1 AP005131.2 ACVR2B LOC102723971 RPL7P44
AL157813.1 PRDX3 SNORA41 RNA5SP266 CNN2P6 ALOX5AP PLXND1 IGLV1-36 SLC66A2 GAS5 FAM81B CPOX LOC124909383 ENSG00000281010 ZNF716 ALDH3B2 AC015712.1 TRIM24 ANKRD30B LINC01956 C5orf22 CCDC9B ENSG00000226535 RPL7AP83 SAILR
SPATC1 MIR619 ENSG00000271631 RNA5SP460 NENFP1 RNU1-70P AL807761.3 CCT5 ENSG00000236168 EYA4 ENSG00000271576 HIVEP3 RNU6-226P AC008750.5 VCP FTLP19 LCN6 RPL19P2 RPSAP27 CELA2A ENSG00000260828 PLCB2 EPB41L3 AL133260.2 VSIG10L
ENSG00000249421 ENSG00000266933 AL445423.1 CERS6 FBH1 SH2D3A HYCC2 ENSG00000280132 DMTF1-AS1 PIWIL2 ENSG00000260735 RAB4A ENSG00000279295 AC011131.1 LOC100419366 LRSAM1 LMTK2 TTC16 BTK LINC01864 TTLL7 ENSG00000259424 FAM111A RNA5SP532 ENSG00000267265
AC098850.2 RPS27AP19 LHX2 RPL12P3 AC061961.1 LOC285638 ENSG00000187481 AC067930.3 UQCRQ CYP51A1 RAD51AP2 OR5BB1P RNASE6 ENSG00000267110 ENSG00000279294 OR6C1 AC067817.1 ENSG00000237415 SENCR ZNF850 MICAL2 NAP1L2 EPB41 FAM3A AL021707.8
FHL2 MIR4464 SENP2 LINC00494 SPOUT1 OR4C4P TNFSF10 MIR3928 GLIS3 LOC100505774 AP001198.2 GUCY2D ENSG00000280304 SPOCK3 FBXW8 LOC100420254 AC007557.3 ENSG00000251455 SNORA18 SEMA3C AC011507.1 CYB5D1 LOC100421611 KCNIP2 ENSG00000281657
COX6C ENSG00000225832 CIAO1 ENSG00000256637 RPL32P18 AC007993.2 HELT ADAM12 AL355303.1 SLCO5A1 MIR6779 KLK13 LOC101927468 AC091132.2 CNTNAP5 TMEM253 MED22 H2AC20 MORN4 GON7 ENSG00000237170 GRIFIN AC021016.3 RPS4XP8 CMTR1
CD1D SLC20A2 ZDHHC19 AL049840.3 RARA-AS1 ENSG00000218772 RAB7B TRIML2 ENSG00000273025 TOP3B ENSG00000227028 ZBTB3 AC026316.2 STIM1-AS1 FSCN3 RPL35AP37 KPNA4 REEP5 ENSG00000261416 DNAJA1 LINC02343 ENSG00000227621 PHYH CYP4F12 AL034428.1
TENT5C AC097634.2 AC068205.1 ZBED8L AGBL3 TSEN15 RPL18A HIRA RNU2-60P ENSG00000198923 PCDHB14 AC012366.1 AC107308.1 DNAH11 BTG2 CALCOCO1 SKIL MECOM KIF13A AL360169.2 CRTC3-AS1 MIR203A AL160411.1 EIF2B5 TSTD2
VN1R54P CCNL1 LINC02954 MED18 MIR146B ENSG00000248884 STOX2 AC015813.1 ENSG00000267395 AP001062.2 SYT3 GTSE1-DT RPL27P3 AL109811.4 PRNT POMT1 GLTPD2 LPIN1 CHRM2 ENSG00000283084 INTS11 AC010401.1 HK1 KCNQ2 AP003500.1
KRT222 TMEM33 RAB6C ENSG00000264689 AC073115.1 AC018558.2 SLC5A2 ENSG00000223546 CHORDC1 AL353581.1 ENSG00000235797 AMBP AL050402.1 RPL22P3 MARF1 LGALSL VN1R48P MIR324 PWAR1 AC011726.3 TGIF1 DEF6 AC090772.2 PDGFRB DRC3
LINC02037 TNNT1 SNORD43 ENSG00000225964 MYOM3 FAR2-AS1 CFAP57 HSP90AB1 ENSG00000227482 PICALM OR10V3P BCL6B SLC35F5 LRRK2 ENSG00000239941 DHX8 PTP4A1P3 ENSG00000214027 ZNF134 ENSG00000251193 AF064860.2 CDC25B BAAT MED19 HARS2
RN7SKP193 ENSG00000237490 MLX ARID4A ENSG00000216913 ETV4 ENSG00000280194 AL139383.1 VWA7 SLC6A9 EP300 ENSG00000250257 APOBEC4 DNAI7 EEF1A1P44 KLF16 ENSG00000223813 ENSG00000237753 AC010266.2 PPP3CC GALE SNORD16 CGGBP1 URB1 RNU6-1262P
ENSG00000237317 ENSG00000178636 ZNF414 AC087521.4 SLC35D1 ENSG00000233255 PRPH CNBP ENSG00000267582 SUN5 MTND4P25 UCA1 NICN1 ENSG00000279152 IGHVII-22-1 MSI2 RN7SL87P NODAL ANKRD35 LRRC7 LINC02055 ZFYVE16 LARP1B NXT2 GNAT2
SULT1B1 ENSG00000279337 ZNF737 AC009486.1 EPG5 MIR6815 SCRG1 CCDC97 ENSG00000158169 ENSG00000262691 RAD21-AS1 AP002812.3 USF3 AC090425.3 VTA1 ENSG00000225384 RN7SL482P MAOA MRPS10P2 SUB1 RPL31P29 ZBTB1 COTL1 RNU6-200P AC093911.1
LINC02711 IGDCC3 OLMALINC AC130343.2 SETDB2 RPUSD4 ENSG00000249372 LINC00343 AC008035.1 RNU1-131P LRRK1 RNA5SP269 AL451047.1 APOC1 ENSG00000258284 ALG9 LOC124903567 ENSG00000276398 ENSG00000231906 AC005540.1 PEX7 CYKILR ERMN CTHRC1 EZH1
CD6 NIT1 SEC61G RPS23P5 AC023794.5 YWHAH KIF11 ABRAXAS1 ENSG00000281889 NRBF2 CA14 RAB6A ENSG00000243479 AP000873.4 AC103853.2 MIR4786 TKTL1 ING2 MIER1 PANK3 ENSG00000257336 PADI4 FKBP5 ENSG00000270681 STAC
DENND4B ENSG00000273654 AIPL1 H2BC8 IGLV2-28 TSEN34 ENSG00000255533 LINC01833 ENSG00000258989 ZNF154 ENSG00000261759 ENSG00000232185 IQGAP2-AS1 TEX261 LINC01409 TNRC6B DUS2 ENSG00000227257 S100A3 SMOC2 LOC100419572 ENSG00000280453 BORCS6 GSDME TRIOBP
QRSL1 AL138895.1 RPS2P37 SMAD1-AS1 CSGALNACT1-AS1 CD226 KLHL38 IGLC1 AC005920.4 UBA5 ENSG00000235945 MZT2A SUSD2 CNOT6 AC068234.3 AARS1P1 KCND2 RAB38 BUD13 CARS2 AC103843.1 UBE2V1P4 SNHG17 MIR1238 VPS37A
AL445309.1 ENSG00000222386 SUCLA2P2 FLVCR2 AL358075.1 SCGB2B2 AC124067.1 DCXR CD44 ERAP1 POU2AF1 RNU1-108P KRTAP2-3 TF RN7SL815P TMEM184B-AS1 AC093763.1 SVIP ENSG00000278993 STK32A HSPA8 AC019131.1 ZNF669 AC090229.1 PCDH17
SPACA7BP BLTP3B-DT SKP1P4 USP42 ENSG00000262294 SDHB ADAM10 DRAP1 ACIN1 RAB1B TSLIG1 HNRNPL LCAT ENSG00000256708 AL080317.1 CACNA2D2 ENSG00000267180 AC006449.2 ENSG00000233021 CTIF SDF4 ANO3 IGSF10 UNC13C LINC02324
RN7SKP169 H3P21 MIRLET7A2 WDR36 MIR942 PRLR UBE2Q2P2 ENSG00000250523 LINC00448 RNA5SP222 MSX2 IFITM2 LY9 ENSG00000280053 AC009495.3 AC024560.1 ENSG00000260413 SH3D19 SH3PXD2B ROBO1 HGS ENSG00000271938 XAF1 ENSG00000279576 RN7SL385P
ENSG00000256982 ZNF558 CELF2-AS1 SAMD4B SIPA1L3 LINC01562 TFDP1 AC084116.1 LINC00602 RNU1-33P CFAP298 MTA3 ENSG00000277782 AC002470.1 CCDC71L RNA5SP23 UBL3 ENSG00000278451 SKAP1 ENSG00000240666 MAHAC P3H2-AS1 AL357375.1 ZNF786 ENSG00000259753
UHRF2 ENSG00000236269 MIR4703 AL359711.2 LOC105369147 AC107952.2 MRPL14 RNU6-35P EXOSC5 ENSG00000279869 PIP4K2B OSBP P2RX5 RNU6-240P SPECC1-DT C4orf36 PHOX2B-AS1 ENSG00000251572 MAP3K9 ENSG00000257252 MTMR3 SLC7A11-AS1 RNU6-1228P LINC02674 ANKRD28
PDGFRL FCRL1 AC108488.1 ENSG00000257604 JMJD4P1 TBX1 FGL1 SAA4 AC005546.1 AC008667.4 NLK RNA5SP54 LYSMD2 CENPF NOL8 PCBD1 AC010201.2 RTP4 TERT ENSG00000258519 SCP2 MIR4692 ENSG00000278454 PLXNA2 MCOLN3
MTATP6P31 THY1 ENSG00000279878 ENSG00000171714 WRNIP1 ERP44 GSTM2 PLAC1 AL390835.1 MIR9-3HG HMGB3P27 ADAT1 ZBTB7C LRP4 TUFM ACAA1 RNU6-177P DCAF11 NDUFC1 TEX14BP CCDC162P RNF213 ENSG00000213560 ENSG00000225561 HHLA2
AL356859.1 ENSG00000224671 L29074.1 SLC25A33 ELOVL2 OTUD7B ENSG00000280154 TRIM6-TRIM34 ECRG4 AC008763.1 ENSG00000253707 DENND6A-DT C11orf98P3 GCAWKR ENSG00000184068 ENSG00000277981 ENSG00000242759 ARHGEF3 YBEY SPPL3 TMA7 ENSG00000227491 APOM SRM LGALS3
DNAJB2 TMEM200A ENSG00000283590 AC007250.1 ENSG00000251161 PDE2A-AS1 LINC00106 ENSG00000237637 RIIAD1 ENSG00000250816 LOC100418959 TCEA1 PPARGC1A ENSG00000251015 TNKS2-DT ANKRD18B LINC02722 PAX9 ODAPH ENSG00000283652 LRRC38 FKBP9 ENSG00000267422 ZNF746 ENSG00000228801
SNORD104 FAM86GP NAV3 ENSG00000183981 ZNF529-AS1 APP AL355803.1 ENSG00000242206 UXT-AS1 SPAM1 STOM ENSG00000231909 RARB ZNF613 ODAD3 AC009720.1 NMNAT3 AL135787.1 ENSG00000279320 SNORD96A MIR193B ENSG00000246627 RAB34 IL23A LOC102724087
MARCKS WDR41 SLC52A2 DPEP2 ILF3 NGFR IMPACT ENSG00000262801 ENSG00000237879 AC009118.1 TRERF1 LINC02172 MORC3 AC091133.3 ENSG00000266251 ZNF419 ENSG00000277465 ENSG00000261235 INO80D DYSF ENSG00000228481 SLC25A13 PCDHB13 ENSG00000277994 KCNH4
GPR4 AC008742.1 ENSG00000258754 CENPO NUPR1 POU3F1 KLF4 LOC100287792 OLIG2 PSMA6 PALM2AKAP2-AS1 NCAPD2P1 AL359962.1 RHOC ENSG00000254786 NKRF NEK5 HILPDA-AS1 NDUFB6 LOC101928008 LOC101927413 NINJ1 GTF2A2 ZNF789 ENSG00000255835
AL360157.1 GPR15 MIR618 MIR3173 YWHAQ AC092828.1 ENSG00000255371 CCDC88A ENSG00000283202 AC016152.1 BCAR1 LARP7P1 SLIRP-OT1 POLR3G OCIAD1 LOC102723670 AC093083.1 TMEM161A ZNF260 ENSG00000235020 LRRC14B RNU7-196P ENSG00000230570 MUC16 MIR5191
NR1D1 ENSG00000257345 TLX1NB QKI MTATP6P17 ARHGEF7 AC005329.3 RNU6-483P PABPN1 ENSG00000279745 VTRNA1-3 ZNF890P LINC00919 TRAJ42 ENSG00000269469 LINC01239 CHAC2 AL008723.2 ALAS1 ENSG00000255397 SLC30A10 CD2 ENSG00000223528 ZBTB18 ZNF577
RASGRP2 ENSG00000267986 MIR215 FKBPL GCKR AQP4-AS1 KRCC1 AKR1B15 AL645924.1 LY6G6C FOXA3 KLHL14 SLC25A42 SLC16A2 FGD2 IKBKB SNORD37 KRTAP10-7 CCNH ANAPC7 ENSG00000004866 ACCS EMID1 POLR2J2-UPK3BL1 DDX49
ANKRD49 ENSG00000213724 CYBC1 TTC39B WIF1 LRRN4CL RNU7-169P RNA5SP130 SRGAP2C USP51 APOBEC3D ENSG00000181135 RPS4XP6 ENSG00000280734 RPS10P2 STAU1 RPL7AP53 BRCA2 ENSG00000183911 ENSG00000256310 AC006033.2 RNU6-456P CASC18 ENSG00000229316 ENSG00000245322
MT-TA RIC8B ILF2 SEL1L3 FCSK LINC02550 LOC390332 LOC124902100 ENSG00000228512 MORN2 KCTD9 CRK MOB3C RPS6KA6 VCF1 FAM230E ENSG00000234784 AC068672.1 KBTBD11-OT1 ENSG00000259910 RN7SL503P TXNDC16 NIPAL1 MIR3622B TMTC1
RPL31P43 COCH SPRR1A ATP1A2 TLL1 ENSG00000255583 ENSG00000275312 ENSG00000265261 CHRNA5 PGF Z99572.1 TRIM23 ENSG00000248235 SPCS3-AS1 CCL25 AC243585.1 RNH1 AL020996.1 ENSG00000227436 BOLA1 FBXO34 RN7SL488P AC025252.1 RNA5SP333 HNRNPUL2
RCBTB1 HHIPL2 NUDT12 NOC4L CHEK1 GLIS1 RN7SL225P IGLC3 CORO1A BCL2L10 C8orf49 SLCO4C1 Z83843.1 TCF4 CCDC158 MAGEA12 SUMO2P16 GPR25 SNORD1C B3GALNT1 MME RNU6-452P RNU5A-1 PNOC
